# THO complex part of transcription export complex

Organism: Gallus gallus
Source: Gene Ontology annotations
Aspect: cellular component
Evidence codes: IBA biological aspect of ancestor; IEA electronic annotation

The THO complex when it is part of the TREX (TRanscription EXport) complex that is involved in coupling transcription to export of mRNAs to the cytoplasm. In S. cerevisiae, it is composed of four subunits: Hpr1, Tho2, Thp1, and Mft1, while the human complex is composed of 7 subunits.

Genes annotated directly (4):
- THOC7 (THO complex 7): part of, IEA; IBA
- THOC5 (THO complex 5): part of, IBA; IEA
- THOC3 (THO complex 3): part of, IBA; IEA
- NLRP1L (transmembrane protein 40): part of, IBA

Identifier: GO:0000445
Synonyms: THO complex part of TREX complex
Parent terms: is a THO complex; part of transcription export complex
